# photosynthesis, light harvesting in photosystem I

Organism: Arabidopsis thaliana
Source: Gene Ontology annotations
Aspect: biological process
Evidence codes: IBA biological aspect of ancestor; IC inferred by curator; IDA direct assay; IEA electronic annotation; IMP mutant phenotype

After a photon of light is absorbed by one of the many chlorophyll molecules, in one of the light-harvesting complexes of an antenna on photosystem I, some of the absorbed energy is transferred to the pair of chlorophyll molecules in the reaction center.

Genes annotated directly (10):
- LHCA1 (chlorophyll a-b binding protein 6): acts upstream of or within, IMP PMID:16098971 | involved in, IDA PMID:21806943; IBA
- LHCA2 (photosystem I light harvesting complex protein): involved in, IDA PMID:21806943; IBA; IEA
- LHCA3 (PSI type III chlorophyll a/b-binding protein): involved in, IDA PMID:21806943; IBA
- LHCA4 (light-harvesting chlorophyll-protein complex I subunit A4): involved in, IDA PMID:21806943; IBA; IEA
- Lhca5 (photosystem I light harvesting complex protein 5): involved in, IDA PMID:15563470; IDA PMID:21806943; IBA
- Lhca6 (PSI type II chlorophyll a/b-binding protein (Lhca2*1)): involved in, IMP PMID:19903870; IBA; IEA
- LHCB2.1 (photosystem II light harvesting complex protein 2.1): involved in, IDA PMID:23995216; IMP PMID:25194026; IDA PMID:26392145; IBA
- LHCB2.2 (photosystem II light harvesting complex protein 2.2): involved in, IDA PMID:23995216; IDA PMID:26392145; IBA
- LHCB2.3 (photosystem II light harvesting complex protein 2.3): involved in, IDA PMID:23995216; IDA PMID:26392145; IBA
- PSAO (photosystem I subunit O): acts upstream of or within, IC PMID:11801243

Genes annotated directly: involved in, IBA (10):
- AT1G76570 (Chlorophyll A-B binding family protein)
- CAB1 (chlorophyll A/B binding protein 1)
- CAB2 (chlorophyll A/B-binding protein 2)
- CAB3 (chlorophyll A/B binding protein 3)
- LHB1B2 (photosystem II light harvesting complex protein B1B2)
- LHCB3 (light-harvesting chlorophyll B-binding protein 3)
- LHCB4.1 (light harvesting complex photosystem II)
- LHCB4.2 (light harvesting complex photosystem II)
- LHCB4.3 (light harvesting complex photosystem II)
- LHCB5 (light harvesting complex of photosystem II 5)

Identifier: GO:0009768
Parent terms: is a photosynthesis, light harvesting
